# Beta-thalassemia-X-linked thrombocytopenia syndrome

Organism: Homo sapiens
Source: Orphanet rare diseases and associated genes

Beta-thalassemia - X-linked thrombocytopenia is a form of beta-thalassemia characterized by splenomegaly and petechiae, moderate thrombocytopenia, prolonged bleeding time due to platelet dysfunction, reticulocytosis and mild beta-thalassemia.

Associated genes (1):
- GATA1 (GATA binding protein 1): disease-causing germline mutation(s), PMID:20301538

Identifier: ORPHA:231393
Parent terms: is a Syndromic beta-thalassemia
